Organism: Saccharomyces cerevisiae S288C
Source: Saccharomyces Genome Database phenotype annotations

Genes whose perturbation gives this phenotype (1):
- DLD1 (D-lactate dehydrogenase): null, classical genetics, utilization of L-lactate is normal PMID:8492799

Phenotype: utilization of carbon source: absent ((R)-lactate)
Parent terms: is a utilization of carbon source: absent
